Organism: Mus musculus
Source: miEAA, GO Annotations indirect mature

microRNAs (19):
- mmu-miR-129-5p
- mmu-miR-145b
- mmu-miR-181a-5p
- mmu-miR-186-5p
- mmu-miR-1897-5p
- mmu-miR-1903
- mmu-miR-19b-3p
- mmu-miR-200b-3p
- mmu-miR-207
- mmu-miR-224-5p
- mmu-miR-24-3p
- mmu-miR-301b-3p
- mmu-miR-340-5p
- mmu-miR-362-5p
- mmu-miR-466f-3p
- mmu-miR-466n-3p
- mmu-miR-467f
- mmu-miR-669m-3p
- mmu-miR-7a-5p

microRNA set: embryonic process involved in female pregnancy (GO:0060136)
